Organism: Mus musculus
Source: miEAA, GO Annotations indirect mature

microRNAs (1):
mmu-miR-210-3p

microRNA set: regulation of T cell tolerance induction (GO:0002664)
